Organism: Macaca mulatta
Source: Gene Ontology annotations
Aspect: cellular component
Evidence codes: IBA biological aspect of ancestor; IEA electronic annotation

Genes annotated directly (4):
- ARID1A (AT-rich interaction domain 1A): part of, IEA
- SMARCB1 (SWI/SNF related, matrix associated, actin dependent regulator of chromatin, subfamily b, member 1): part of, IBA
- ARID2 (AT-rich interaction domain 2): part of, IBA
- ARID1B (AT-rich interaction domain 1B): part of, IEA

GO term: brahma complex
A SWI/SNF-type complex that contains 8 to 14 proteins, including both conserved (core) and nonconserved components; contains the ATPase product of the Drosophila brm (brahma) or mammalian SMARCA2/BAF190B/BRM gene, or an ortholog thereof.
Identifier: GO:0035060
Synonyms: BRM complex
Parent terms: is a SWI/SNF superfamily-type complex
